Gene set: fosbretabulin
Species: Homo sapiens
Database: Harmonizome dataset CTD Gene-Chemical Interactions
Link: http://ctdbase.org/detail.go?type=chem&acc=C058728
Set type: chemical
Association: gene-chemical associations by manual literature curation
Measurement: association by literature curation

Genes (15):
BAX CDK1 MAPK8 RPS6KB1 CDC25C CCNB1 BCL2 MTOR EIF4EBP1 PARP1 CASP3 SQSTM1 FAS CASP8 CASP9
